Organism: Homo sapiens
Source: Harmonizome dataset DISEASES Text-mining Gene-Disease Association Evidence Scores
Set type: disease
Association: gene-disease associations from automated text-mining of biomedical literature
Measurement: association by text-mining

Genes (52):
- CYLD (CYLD lysine 63 deubiquitinase)
- PIP (prolactin induced protein)
- CLEC2A (C-type lectin domain family 2 member A)
- KRT15 (keratin 15)
- KRT7 (keratin 7)
- MFGE8 (milk fat globule EGF and factor V/VIII domain containing)
- KRT5 (keratin 5)
- LYZ (lysozyme)
- DKK2 (dickkopf Wnt signaling pathway inhibitor 2)
- SGTA (small glutamine rich tetratricopeptide repeat co-chaperone alpha)
- KRT8 (keratin 8)
- CYS1 (cystin 1)
- S100A11 (S100 calcium binding protein A11)
- S100A2 (S100 calcium binding protein A2)
- KRT14 (keratin 14)
- AZGP1 (alpha-2-glycoprotein 1, zinc-binding)
- DCD (dermcidin)
- UBA52 (ubiquitin A-52 residue ribosomal protein fusion product 1)
- IVL (involucrin)
- S100A7 (S100 calcium binding protein A7)
- S100A6 (S100 calcium binding protein A6)
- PORCN (porcupine O-acyltransferase)
- PLIN1 (perilipin 1)
- TP53 (tumor protein p53)
- S100P (S100 calcium binding protein P)
- AXIN1 (axin 1)
- PLIN2 (perilipin 2)
- CD68 (CD68 molecule)
- IFNA21 (interferon alpha 21)
- KRT20 (keratin 20)
- IFNA17 (interferon alpha 17)
- TGFBR1 (transforming growth factor beta receptor 1)
- S100A4 (S100 calcium binding protein A4)
- KITLG (KIT ligand)
- S100A8 (S100 calcium binding protein A8)
- APC (APC regulator of Wnt signaling pathway)
- TGFB2 (transforming growth factor beta 2)
- CD34 (CD34 molecule)
- FLNA (filamin A)
- TGFBR2 (transforming growth factor beta receptor 2)
- HBA1 (hemoglobin subunit alpha 1)
- TNC (tenascin C)
- MKI67 (marker of proliferation Ki-67)
- HBA2 (hemoglobin subunit alpha 2)
- NES (nestin)
- SLC2A1 (solute carrier family 2 member 1)
- ACP3 (acid phosphatase 3)
- PDPN (podoplanin)
- PTCH1 (patched 1)
- AKR1B1 (aldo-keto reductase family 1 member B)
- CD44 (CD44 molecule (IN blood group))
- CHGA (chromogranin A)

Gene list: apocrine sweat gland neoplasm
